Adipogenesis
Homo sapiens, miEAA, TAM Function precursor

microRNAs (20):
- hsa-let-7g
- hsa-mir-122
- hsa-mir-125a
- hsa-mir-137
- hsa-mir-140
- hsa-mir-148a
- hsa-mir-188
- hsa-mir-194-1
- hsa-mir-194-2
- hsa-mir-204
- hsa-mir-24-1
- hsa-mir-24-2
- hsa-mir-26a-1
- hsa-mir-26a-2
- hsa-mir-26b
- hsa-mir-29a
- hsa-mir-29c
- hsa-mir-302a
- hsa-mir-363
- hsa-mir-455
